Organism: Rattus norvegicus
Source: miEAA, GO Annotations indirect mature

microRNAs (1):
- rno-miR-21-3p

microRNA set: calcium-independent cell-cell adhesion via plasma membrane cell-adhesion molecules (GO:0016338)
